# Fructose-1,6-diphosphatase Deficiency

Organism: Rattus norvegicus
Source: PathWhiz, Enrichment Map gene sets
Note: members projected from human orthologs

Genes (15):
- Aldob (aldolase, fructose-bisphosphate B)
- Bpgm (bisphosphoglycerate mutase)
- Cad (carbamoyl-phosphate synthetase 2, aspartate transcarbamylase, and dihydroorotase)
- Eno1 (enolase 1)
- Fbp2 (fructose-bisphosphatase 2)
- G6pc3 (glucose 6 phosphatase catalytic subunit 3)
- Galm (galactose mutarotase)
- Gapdhs (glyceraldehyde-3-phosphate dehydrogenase, spermatogenic)
- Gpi (glucose-6-phosphate isomerase)
- Mdh2 (malate dehydrogenase 2)
- Mpc1 (mitochondrial pyruvate carrier 1)
- Pank4 (pantothenate kinase 4)
- Pck2 (phosphoenolpyruvate carboxykinase 2 (mitochondrial))
- Slc2a13 (solute carrier family 2 member 13)
- Tpi1l2 (triosephosphate isomerase 1 like 2)

Identifier: PW121882
